termination of RNA polymerase II transcription, poly(A)-coupled
Homo sapiens, Gene Ontology annotations

An RNA polymerase II transcription termination process in which cleavage and polyadenylylation of the mRNA 3' end are coupled to transcription termination.

Identifier: GO:0030846
Parent terms: is a termination of RNA polymerase II transcription
Aspect: biological process
Evidence codes: IBA biological aspect of ancestor

Genes annotated directly (2):
- PCF11 (PCF11 cleavage and polyadenylation factor subunit): involved in, IBA
- SCAF8 (SR-related CTD associated factor 8): involved in, IBA
